Fcna+ resident macrophage, Blood vessel
Mus musculus, CellMarker 2.0

Papers: Single-cell RNA sequencing reveals cell type- and artery type-specific vascular remodelling in male spontaneously hypertensive rats. Cardiovascular research 2020 (PMID 32589721)
Tissue: Blood vessel
Condition: normal

Marker genes (2):
- F13a1 (coagulation factor XIII, A1 subunit): experiment (PMID 32589721)
- Fcna (ficolin A): experiment (PMID 32589721)
